Organism: Canis lupus familiaris
Source: Gene Ontology annotations
Aspect: molecular function
Evidence codes: IBA biological aspect of ancestor; IEA electronic annotation

Genes annotated directly (2):
- HSD17B8 (hydroxysteroid 17-beta dehydrogenase 8): enables, IBA; IEA
- CBR4 (carbonyl reductase 4): enables, IBA; IEA

Genes annotated directly: enables, IEA (8):
- A0A8I3MTP2
- A0A8I3N2E3
- AOC2 (amine oxidase copper containing 2)
- AOC3 (amine oxidase copper containing 3)
- ETFDH (electron transfer flavoprotein dehydrogenase)
- NDUFS2 (NADH:ubiquinone oxidoreductase core subunit S2)
- NDUFS7 (NADH:ubiquinone oxidoreductase core subunit S7)
- TP53I3 (tumor protein p53 inducible protein 3)

Further genes annotated to more specific terms (4):
COQ10A COQ10B ND4 SDHD

GO term: quinone binding
Binding to a quinone, any member of a class of diketones derivable from aromatic compounds by conversion of two CH groups into CO groups with any necessary rearrangement of double bonds.
Identifier: GO:0048038
Parent terms: is a small molecule binding
Child terms with annotated genes: ubiquinone binding (5)
